# Muscular Dystrophy, Emery-Dreifuss

Organism: Homo sapiens
Source: Enrichr library DisGeNET
Set type: genes associated with a disease
Resource: https://www.disgenet.org

Genes (32):
EIF3K, SREBF1, FLNC, CIMAP2, G6PD, LMNA, CAPN3, GCY, LOC107984055, ISL1, SUN1, YTHDC1, TMEM43, LEMD3, OPN1MW3, SUN2, LMO7, EMD, OPN1MW2, SYNE2, FLNB, OPN1MW, FLNA, GOLGB1, ADGRE1,
SYNE1, LMNB2, ZMPSTE24, COX8A, FHL1, BCLAF1, ST14
